structural constituent of presynaptic actin cytoskeleton
Homo sapiens, Gene Ontology annotations

The action of a molecule that contributes to the structural integrity of a presynaptic actin cytoskeleton.

Identifier: GO:0098699
Parent terms: is a structural constituent of cytoskeleton; is a structural constituent of presynapse
Aspect: molecular function
Evidence codes: IEA electronic annotation

Genes annotated directly (1):
- PLS3 (plastin 3): enables, IEA
